Gene set: PIP2(16:2(9Z,12Z)/22:3(10Z,13Z,16Z))
Species: Homo sapiens
Database: Harmonizome dataset HMDB Metabolites of Enzymes
Link: http://www.hmdb.ca/metabolites/HMDB10058
Set type: metabolite
Association: protein-metabolite associations by manual literature curation
Measurement: association by literature curation

Genes (80):
ACAP1 ASAP1 ATP10A ATP10B ATP10D ATP11A ATP11B ATP11C ATP8A1 ATP8A2 ATP8B1 ATP8B2 ATP8B3 ATP8B4 ATP9A CAVIN2 INPP5D INPPL1 PIGA PIGB PIGC PIGF PIGG PIGH PIGL
PIGM PIGN PIGO PIGQ PIGS PIGT PIGU PIGV PIGW PIGX PIGY PIGZ PIK3C3 PIK3CA PIK3CB PIK3CD PIK3CG PIP4P1 PIP4P2 PISD PITPNA PITPNB PITPNC1 PITPNM1 PITPNM2
PITPNM3 PLA1A PLCB1 PLCB2 PLCB3 PLCB4 PLCD1 PLCD3 PLCD4 PLCE1 PLCG1 PLCG2 PLCH1 PLCH2 PLCXD1 PLCXD2 PLCXD3 PLCZ1 PLEKHA8 PLSCR1 PLSCR2 PLSCR3 PLSCR4 PLSCR5 PLTP
PREX1 PTDSS1 PTDSS2 PTEN TPTE2
